Organism: Macaca mulatta
Source: Gene Ontology annotations
Aspect: biological process
Evidence codes: IBA biological aspect of ancestor; IEA electronic annotation

Genes annotated directly (3):
- CFAP69 (cilia and flagella associated protein 69): involved in, IBA; IEA
- SLC24A4 (solute carrier family 24 member 4): involved in, IEA
- ZNF319 (zinc finger protein 319): involved in, IEA

GO term: response to odorant
Any process that results in a change in state or activity of a cell or an organism (in terms of movement, secretion, enzyme production, gene expression, etc.) as a result of an odorant stimulus. An odorant is any substance capable of stimulating the sense of smell.
Identifier: GO:1990834
Parent terms: is a response to chemical
